Organism: Homo sapiens
Source: Harmonizome dataset PFOCR Pathway Figure Associations 2024
Set type: pathway
Association: protein-pathway associations extracted from figures in published literature
Measurement: association by literature curation

Genes (26):
MYC, JUN, SHC1, BAD, ERBB2, GRB2, MAPK8, GAB1, PAK1, MAP3K3, JAK1, GCK, RAC1, RAF1, INSR, ZAP70, MAPK7, TP53, SOS1, CDC42, IGF1R, EGF, ELK1, AKT1, IRS1,
MAPK14

Gene set: PMC3013804__F3
Case study of the discovered phosphorylation networks associated with insulin signaling pathway (Pathway Figure Optical Character Recognition, )
Study: PMC3013804
Link: https://pfocr.wikipathways.org/figures/PMC3013804__F3.html
